SMAC (DIABLO) binds to IAPs
Homo sapiens, miEAA, miRPathDB Reactome mature

microRNAs (9):
hsa-miR-106a-5p, hsa-miR-224-5p, hsa-miR-2861, hsa-miR-34a-5p, hsa-miR-34b-3p, hsa-miR-564, hsa-miR-582-5p, hsa-miR-6076, hsa-miR-6797-3p
